protein targeting to mitochondrion (GO:0006626)
Saccharomyces cerevisiae, YeastEnrichr library GO Biological Process 2018

Set type: genes annotated to a Gene Ontology biological process

Genes (63):
- ERV1 (flavin-linked sulfhydryl oxidase)
- MMM1 (ERMES complex subunit MMM1)
- MSP1 (protein-degrading AAA family ATPase MSP1)
- YTA12 (m-AAA protease subunit YTA12)
- DJP1 (Djp1p)
- YME1 (i-AAA protease YME1)
- SAM35 (SAM complex subunit SAM35)
- PAM17 (Pam17p)
- PAM16 (import motor complex subunit PAM16)
- OXA1 (membrane insertase OXA1)
- MDM10 (Mdm10p)
- TOM22 (Tom22p)
- TIM12 (Tim12p)
- MCX1 (Mcx1p)
- XDJ1 (Xdj1p)
- TIM54 (Tim22-complex subunit TIM54)
- SSA1 (Hsp70 family ATPase SSA1)
- SAM37 (SAM complex subunit SAM37)
- TIM22 (translocation channel protein TIM22)
- TOM5 (Tom5p)
- STI1 (Hsp90 cochaperone STI1)
- TIM8 (protein transporter TIM8)
- TIM23 (protein transporter TIM23)
- OM14 (Om14p)
- MIM1 (Mim1p)
- IMP1 (endopeptidase catalytic subunit IMP1)
- YDJ1 (type I HSP40 co-chaperone YDJ1)
- HOT13 (Hot13p)
- MGR2 (Mgr2p)
- MIM2 (Mim2p)
- SSC1 (Hsp70 family ATPase SSC1)
- PAM18 (Pam18p)
- TIM10 (protein transporter TIM10)
- HSP60 (chaperone ATPase HSP60)
- MAS2 (mitochondrial-processing protease subunit alpha)
- TOM6 (Tom6p)
- IMP2 (endopeptidase catalytic subunit)
- TIM17 (protein transporter TIM17)
- ECM10 (Hsp70 family ATPase ECM10)
- HSP10 (Hsp10p)
- OCT1 (metalloendopeptidase)
- AFG3 (AAA family ATPase AFG3)
- MIC60 (Mic60p)
- TIM44 (protein translocase subunit TIM44)
- TIM9 (protein transporter TIM9)
- QCR2 (ubiquinol--cytochrome-c reductase subunit 2)
- MDJ2 (Mdj2p)
- TOM20 (TOM complex receptor protein TOM20)
- TOM7 (Tom7p)
- MGE1 (mitochondrial nucleotide exchange factor MGE1)
- TIM18 (Tim18p)
- HSP82 (Hsp90 family chaperone HSP82)
- MAS1 (mitochondrial processing peptidase)
- TOM40 (TOM complex pore protein TOM40)
- SDH3 (succinate dehydrogenase cytochrome b subunit SDH3)
- ZIM17 (Zim17p)
- MIA40 (Mia40p)
- TIM21 (Tim21p)
- TOM70 (protein channel TOM70)
- TIM13 (protein translocase subunit TIM13)
- TIM50 (protein translocase subunit TIM50)
- TOM71 (protein channel TOM71)
- SAM50 (SAM complex subunit SAM50)
